Organism: Macaca mulatta
Source: Gene Ontology annotations
Aspect: biological process
Evidence codes: IEA electronic annotation

Genes annotated directly (2):
- APOBR (apolipoprotein B receptor): involved in, IEA
- SAMD1 (sterile alpha motif domain containing 1): involved in, IEA

Further genes annotated to more specific terms (2):
SOAT1 WNT5A

GO term: foam cell differentiation
The process in which a relatively unspecialized cell acquires the specialized features of a foam cell. A foam cell is a type of cell containing lipids in small vacuoles and typically seen in atherosclerotic lesions, as well as other conditions.
Identifier: GO:0090077
Parent terms: is a cell differentiation
Child terms with annotated genes: macrophage derived foam cell differentiation (2)
